Set: zonula adherens
Species: Homo sapiens
Database: Harmonizome dataset COMPARTMENTS Curated Protein Localization Evidence Scores
Description: A cell-cell adherens junction which forms a continuous belt near the apex of epithelial cells. (Gene Ontology, GO_0005915)
Set type: cellular component
Association: protein-cellular component associations by integrating evidence from manual literature curation
Measurement: association by literature curation

Genes (9):
- KIFC3 (kinesin family member C3)
- CAMSAP3 (calmodulin regulated spectrin associated protein family member 3)
- PLEKHA7 (pleckstrin homology domain containing A7)
- SORBS1 (sorbin and SH3 domain containing 1)
- JUP (junction plakoglobin)
- CTNNB1 (catenin beta 1)
- NECTIN2 (nectin cell adhesion molecule 2)
- CTNNA1 (catenin alpha 1)
- CTNND1 (catenin delta 1)
